HEYL (hes related family bHLH transcription factor with YRPW motif like)
Homo sapiens, ChEA3 tissue library, adipose

Content: genes co-expressed with the factor in samples of this tissue

Co-expressed genes (300):
LLGL2, SFRP5, TECPR1, GATM, CHRM3, HPN, TMPRSS2, ELMO3, GJB1, CHGA, AKR7A3, ALDOB, PDIA2, PROM1, OLFM4, CD24, KLK1, RBPJL, BICDL2, TMEM125, FAAH2, CFTR, CELA2B, KIRREL2, SLC39A5,
CELP, BRSK2, GLS2, AMY2A, PNLIPRP1, IAPP, G6PC2, NR0B2, CRB3, CTRC, VTCN1, SLC30A2, SST, SPINK1, SERPINA4, CPA1, RP11-331F4.4, CLDN10, SERPINI2, GCG, REG1A, REG1CP, REG1B, KIF12, INS,
PRSS1, CELA3B, CLPS, CELA3A, CTRB2, PRSS2, PNLIPRP2, SYCN, PNLIP, CELA2A, CTRB1, REG3G, GP2, PLA2G1B, FOXA3, CPA2, PRSS3P2, AQP12B, GNMT, CUZD1, CEL, IL22RA1, AQP12A, BHLHA15, AQP8,
TRPV6, OVOL2, SERPINA3, SHC2, LEFTY1, PTF1A, GUCA1C, GOLT1A, BSPRY, RAP1GAP, CPB1, KRTCAP3, PRR15L, PPY, PRSS3P5, CLDN3, FGL1, GSTA2, ARHGDIG, CASR, CRYBA2, TMEM52, KCNK16, SPSB4, TRIM50,
KCNJ16, MFSD6L, TACSTD2, PGGHG, EPCAM, PRSS3P1, CLDN4, CBLC, CTRL, CAMSAP3, MNX1, LARGE2, UNC5CL, CFC1, AMBP, KCNJ11, FAM3B, DPEP1, FGFR3, ALB, RORC, FXYD2, ITIH4, HGD, RP11-407N17.3,
RP11-569D9.5, MYLK2, KDF1, PAIP2B, RAB25, AP1M2, SCGB2A1, KSR1, GC, NPHS1, PRSS16, RHOV, EPO, RBP1, CDX2, WNK2, CLDN7, RP11-709P2.1, PRSS8, AC068831.17, CTNND2, SMIM22, SPINT1, TMED11P, HID1,
SLC35F3, PRODH2, HABP2, DERL3, LSR, ELF3, ANKRD22, GRB7, RP11-468N14.5, REG4, ERO1B, SLC43A1, MAT1A, PKHD1, ERICH5, NPM2, KIF1A, SERPINA6, LAD1, FA2H, PDX1, SLC30A8, TMC4, KCNK5, ABCC8,
REG3A, ESRP2, GGT6, SYT6, HNF4G, PLXNA2, TMED6, HNF1A, ENTREP2, SCML2P1, NRTN, ANO9, C1orf210, RP11-680E19.2, AC243734.1, CHMP4C, TBC1D30, F11, SHISAL2B, NEURL3, KRT8, TM4SF4, ELAPOR1, GATA4, IMPA2,
SYTL1, ERP27, ESRP1, C1orf116, TMEM163, TPRN, INSM1, CNKSR1, SPTBN2, NKX6-1, SERPINB1, SCTR, COMTD1, GPRC5C, RP11-407P18.1, CDH1, RP11-40A7.2, HEPACAM2, HTR3A, CRACR2B, UGT2B15, NHSL3, SUSD4, CHDH, TTR,
FGFR4, TC2N, EGF, FAM174B, SYBU, CHRD, RBBP8NL, TPST2, CELF3, DUSP8, P2RX1, ZNF98, RP11-206P5.2, RFX6, RNF186, DEFB1, EDN3, MT1H, MT1G, SLC4A4, GRB10, SLC44A4, CXCL17, CHGB, PCSK1N,
A1CF, CBFA2T3, CAMK2N2, GPRIN2, SERPINA5, RP11-420K14.2, RP5-1187M17.10, FOXA2, NRG4, XBP1, ILDR1, EHF, PGBD5, ENKD1, VGF, ARSL, BNIP5, UCN3, FFAR1, RIPK4, NR5A2, RASSF7, BEGAIN, CDC50B, TGFB3,
VWA1, DUSP26, C10orf120, TNK1, CLDN9, CCDC187, ZNF710, SYT8, SDHDP1, MST1L, ERN1, PCP2, INS-IGF2, HOOK1, RP4-809F18.1, RHOXF1P3, BEX5, GCGR, CCNO, CEACAM6, ACY3, RHOXF1P1, CH507-42P11.8, PRDM16, HOMER2
